Phenotype: resistance to chemicals: decreased (Cilofungin)
Species: Candida albicans SC5314
Database: Candida Genome Database phenotype annotations
Parent terms: is a resistance to chemicals: decreased

Genes whose perturbation gives this phenotype (1):
- XOG1 (glucan 1,3-beta-glucosidase): null, homozygous diploid, classical genetics, effect is slight PMID:9308184
